Organism: Homo sapiens
Source: Probes & Drugs

Targets (4):
- HSP90AA1 (heat shock protein 90 alpha family class A member 1): biochemical pActivity 5.43
- NPC1 (NPC intracellular cholesterol transporter 1): biochemical pActivity 5.65
- PF3D7_1443900: biochemical pActivity 5.56
- RAB9A (RAB9A, member RAS oncogene family): biochemical pActivity 5.55

Compound: PD230275
